# monoatomic anion homeostasis

Organism: Arabidopsis thaliana
Source: Gene Ontology annotations
Aspect: biological process
Evidence codes: IMP mutant phenotype

Any process involved in the maintenance of an internal steady state of monoatomic anions within an organism or cell. Monatomic anions (also called simple anions) are anions consisting of exactly one atom.

Genes annotated directly (2):
- ACA11 (autoinhibited Ca2+-ATPase 11): acts upstream of or within, IMP PMID:20837703
- ACA4: acts upstream of or within, IMP PMID:20837703

Further genes annotated to more specific terms (1):
- TIL (temperature-induced lipocalin)

Identifier: GO:0055081
Parent terms: is a monoatomic ion homeostasis
Child terms with annotated genes: intracellular monoatomic anion homeostasis (1); chloride ion homeostasis (1)
